Organism: Homo sapiens
Source: Harmonizome dataset CTD Gene-Disease Associations
Set type: disease
Association: gene-disease associations by manual literature curation
Measurement: association by literature curation

Genes (871):
F12, LPA, JAK2, PLAT, SERPINB6, PLAU, F5, PROC, F7, MERTK, F2, PROS1, GAS6, TNF, SERPINC1, ABCB1, CASP3, CYP2C9, FAS, TP53, VEGFA, IL6, THBS1, CAT, MKI67,
CDKN1A, NFKB1, CYP3A4, ATF3, IL1B, AGT, VCAM1, MAPK3, BAX, PCNA, SERPINE1, AKT1, LHB, CCND3, CYP1A2, LDLR, JUN, FOS, MYC, BCL2L1, IGFBP4, TGFB1, CEBPB, RELA, MAPK1,
CCND1, IGFBP3, RRM2, SOD2, NRP1, CDKN1B, AURKA, BCL2, PALLD, MAPK14, CCNB1, GSTP1, FASLG, TOP2A, GDF15, ERBB2, APOE, EGFR, RB1, CLU, STC2, FGF2, C3, SPARC, CYCS,
ABCC1, PGR, ACKR3, NINJ1, SAT1, DUSP1, EGR1, STAT3, STMN1, CXCL10, UNG, TFPI, MPO, BCAT1, CCNA2, PRL, SOD1, DDIT3, FHL2, FSHB, CDK2, CITED2, HSPA8, H2AX, BAD,
ABCC3, CYP2C19, SESN1, MGMT, BTG2, MAPK8, SRGN, MCL1, CAV1, PDIA4, CD44, CCL2, MAP3K1, MMP9, CXCL8, CTNNB1, CASP8, CD55, PLG, CALR, TNFSF10, BNIP3, CKS2, CASP6, PTGS2,
CASP7, TNFRSF11B, IGF1, TOB1, EPO, PSAT1, GADD45A, MT2A, PTGES, NR3C1, PPP1R2, NR1I2, SERPINB2, PSAP, CYP3A5, IER3, CFLAR, NOS3, MMP2, KRT17, MAP2K1, HDAC1, ENPP2, INSIG1, BTG1,
G0S2, ALDOA, HMOX1, SGK1, SNCA, NUPR1, F3, PARP1, E2F1, NFE2L1, CTSB, AKAP12, LCN2, INHBA, CHEK1, SP1, F2R, ATF4, TAGLN, IL1A, PRC1, TF, ABCB4, BMP7, MAD2L1,
PPIB, CYP2C8, FDFT1, GLRX, MMP3, NFKBIA, SLC3A2, MYB, SPP1, ABCG2, FOSL1, TIMP1, CDCA7, AIFM1, COL1A2, CYP1A1, IFNG, HSPA1A, TNFRSF10B, COL4A2, CDK5, BIRC5, NME1, HERPUD1, PCDH7,
IL10, SPON1, AKT2, ABCC4, CCNE1, ABCC5, TMPO, GJB2, ERBB3, F8, TP53INP1, FOSL2, CDC25A, DKK1, SOCS2, HSPD1, IL4, ID3, GSTO1, PA2G4, TGFA, NCF2, COL1A1, ABCC2, APOC1,
CCNG1, BCL2L11, RBBP4, ITGB3, FN1, PIM1, EEF1G, IRS1, FADD, TFDP1, WARS1, CCNB2, UGT1A1, TNC, SLC22A5, CCN2, GHR, PPP1R15A, BDNF, ENC1, IGFBP2, BRCA1, GCLC, PTEN, MAPKAPK2,
BAK1, CKB, VDR, MAOA, KLF4, BHLHE40, CDK1, TSC22D3, STAT1, CDC6, XDH, RUNX1, RFC3, TNNI3, MGP, RGS10, UBE2C, NAMPT, LYN, RPL6, XRCC5, NEXN, MCM6, GSK3B, ATF5,
EDN1, HNRNPAB, ID2, ODC1, DNAJB1, MDM2, ALCAM, PMAIP1, CASP9, TK1, WNT4, IGF1R, CDK4, RGS16, SDC1, CTSL, SLC31A1, SQSTM1, FOXO3, FOLR1, SLC29A1, TCF3, CYC1, PDCD5, HSP90AA1,
IL1R1, ISG15, TYMP, IGFBP6, NFATC3, ADCY7, GADD45G, CP, SELL, COL18A1, GATA4, FBN1, CASP1, RGS4, FCGR2B, RANBP1, TNS3, CLIC1, OSBPL10, MOK, SELP, CES2, HMMR, UBC, PTGS1,
CA12, FSCN1, TUBB3, EGF, TYMS, DES, DDX50, NR4A1, MAP2, PLA2G4A, AIF1L, SLCO4C1, EIF1, IFI30, RAD51, BIRC3, GINS1, BCAR3, GPC1, CD68, IL12B, SKP2, GPNMB, TRIM2, ALB,
TNFRSF1A, KNG1, COL4A1, CRP, RBP1, HADH, NUSAP1, PHGDH, NQO1, SLC2A1, GH1, EPOR, CDC42, PMP22, CDKN2A, SCNN1A, CD38, MSH2, CDKN2C, MAP2K6, ANGPTL4, CCN1, RAB31, IGF2, CSF3,
TXNIP, DCN, SLC7A5, HNRNPL, CCL21, SNRPA1, ACIN1, CD36, OLFML3, GREB1, FST, MCM5, FABP3, BUB1B, ANKRD1, BACH1, MDK, CTSH, G6PD, DEPTOR, TPI1, IL1RN, GRB10, ELF3, LGALS3BP,
BTG3, VLDLR, HSPA1B, TGFB2, CCNG2, ANXA3, UBE2J1, NR2F1, EIF4EBP1, NOLC1, PDZK1, ISG20, LMCD1, DIABLO, CYP19A1, RFTN1, AREG, TFRC, CYP24A1, POLA1, SFRP2, CRYAB, NCOA3, CXCR4, FAM20C,
LIF, ITGB7, TFF1, XIAP, XBP1, PLAUR, ALDH1A1, SRI, TIMM23, EBP, HGF, PDGFRA, ICAM1, MAPT, KIF3A, DRAM1, GRB7, ZFP36L1, HPGD, LMNA, NOS2, BCL3, NR2F2, SERPINE2, LRIG1,
LPL, CDH1, HSPE1, MAP1LC3B, HSPB1, MUC1, NR5A2, MAPK10, DDIT4, CDKN1C, NFE2L2, SEC31A, COL6A3, S100A11, ATP7A, TSC22D1, SOCS1, BGLAP, SLC2A3, FLT1, PREP, CEACAM1, FKBP5, ACTA2, CXCL12,
FHL1, DEK, BID, HSPA5, BMP4, TPM1, SHBG, HSPA4L, WNT5A, EZH2, EGR3, SLK, HINT1, DAG1, YBX3, MBNL1, TRAF5, HMGN3, DHFR, MACF1, GSR, FEN1, IRF1, CYP2B6, HS2ST1,
ZEB1, LOX, TMEM158, PRNP, TAP1, NES, CD40LG, HMGCR, EDNRA, KCTD12, PHIP, TXNRD1, ARID5B, B4GALT1, E2F8, CEBPA, JUND, EPHX1, SAV1, LGALS3, KPNA2, DHRS3, GSTM1, FUBP1, KCNA5,
NRTN, CASP2, PDGFRB, ADRB2, PPARG, EIF5, CEBPD, ABCB11, CSF2, HSD11B1, PDGFB, CD274, CD74, CD52, CSE1L, ETFDH, COMT, MAFF, HSPH1, ATP2A2, SYT13, TCF4, CST3, LDHA, TNFAIP3,
RGS2, ARHGEF7, SIAH2, H4C3, SRSF3, DPYSL3, AR, PRKCE, HSPB8, EPCAM, PRKCB, S100A8, ANXA4, OLFM1, ITGB1, GSTT1, CLCN4, CFB, PFKFB3, ASS1, CDC20, HSD11B2, FNBP1, HSD17B11, PTK2,
GART, RARA, BBC3, ARF1, PECAM1, EMP1, KRT18, APEX1, ADM, NGF, KLF5, TOP1, SOX9, FUT8, FCGR2A, AK3, GPX1, CAPN2, TAT, EIF4E, HSD17B2, TUBA1A, IL2, APOB, TERT,
DUSP6, SLC22A7, CCL5, TGM2, BIRC2, SLC7A11, ABCG1, DUSP5, LDLRAD4, SYBU, CCN3, RND2, ASNS, SPSB1, PON1, THBD, KIT, DNMT1, NPY1R, SIGMAR1, ANXA1, RBMS3, RFC5, INHA, ACTN1,
FLNB, CAD, AGR2, KAT2B, JAG1, FGFR3, GRN, GJB1, SLC22A2, GJA1, CXCL1, CSF1, MCM4, MMP12, VIM, RPS27L, CHI3L1, LEP, ARL6IP5, RBPMS, RBM17, HLA-G, HSD17B4, STAT2, NBN,
HNRNPH1, GPAT3, HRAS, SREBF1, ISYNA1, COX5A, LAMC1, ANP32A, PRKACB, RAB8A, RIPOR2, PDLIM7, GFRA1, PHYH, IRF9, LY6E, PHB1, TMSB4X, TPD52L1, IVNS1ABP, TPD52, PSMB2, CDKN3, KLF9, HSF1,
DYNLL1, CALD1, IFIT2, PSMC2, CCND2, IL12A, NUS1, XRCC3, IGFBP7, AK2, EFNB3, TRIB3, S100A4, IGFBP1, HNF4A, FDXR, PLK4, CAPG, TH, FASN, GSN, HMGB2, BUB3, WWC1, PADI2,
PSMA1, LAMP2, ESR1, PLIN2, FOXO1, CPT1A, POR, BARD1, IL7, SERPINA3, TUBB, SRM, EIF1AX, HDHD3, TRIM25, ACTG2, ELOVL5, XPC, ALDH7A1, CALB1, LSS, FABP4, UCP2, MSMO1, MCM2,
CSK, HNF1A, SLC51A, NECTIN1, EEIG1, PPM1G, HSPB3, CYP17A1, WAS, RUVBL2, RAD17, PTPRA, UBA7, DPYD, AKR1C3, HMGA2, PSMB4, EIF2S1, CPE, CAMK2B, SLC40A1, HSP90AB1, CDH2, RGL1, MYCBP,
IPO4, CSNK2A1, SAR1A, POSTN, GPER1, C1QA, CCL3, ACADVL, CHTF18, GEM, TMSB10, ADD3, CYP1B1, STAT6, IDI1, ZMAT3, SLC25A4, PLK3, MVP, SNRPD1, LMO4, MR1, SAMHD1, CD86, NR1I3,
TRIM22, ITGA2, CCNE2, SLC16A1, GCLM, GFAP, RELN, MAP2K3, NR4A2, ALAS2, AHNAK, KLK3, NUCLEOLIN, CYP2D6, CIDEB, PBX2, KDM4B, PCCB, SMC3, SATB1, OAT, SLPI, SMAD4, AK4, THY1,
MYBL2, APP, FGFR2, ECHS1, ARHGDIA, FGF9, CDCA8, INSL3, ZFPM1, RBM24, GMDS, MFN2, SH3GLB1, PF4, MAP3K8, NFIB, PHLDA3, SPTAN1, KCNMA1, LIG1, HIF1A, ESR2, PRDX2, EGR2, PDK4,
TJP1, GTF2I, TMED9, SMTN, TRIM28, REV3L, CENPA, CLOCK, CCL7, FOXC1, ABCB6, TRIB1, EIF4EBP2, S100A9, ECI1, IDH2, EGLN3, CREBBP, MSMB, PIK3C2A, PDLIM3, PTPN13, UROD, NDUFS8, PPARD,
ETS2, CDO1, VCAN, MYH6, DUT, CISH, SDC2, PIK3R1, HBEGF, NME7, TIMM17A, CD81, RHOBTB3, RPA3, AARS1, LRBA, PRKCA, CALCA, HELLS, RORA, PTX3

Gene set: Thromboembolism
The formation of a blood clot inside a blood vessel that subsequently travels through the blood stream from the site where it formed to another location in the body, generally leading to vascular occlusion at the distant site. (Human Phenotype Ontology, HP_0001907)
Link: http://ctdbase.org/detail.go?type=disease&acc=MESH:D013923
